congenital nonspherocytic hemolytic anemia 9
Xenopus laevis, Alliance of Genome Resources disease annotations

A congenital nonspherocytic hemolytic anemia that has material basis in hemizygous or heterozygous mutation in the GATA1 gene on chromosome Xp11.

Identifier: DOID:0051008
Synonyms: CNSHA9; HAEADA; Hemolytic Anemia due to Elevated Adenosine Deaminase; Hemolytic Anemia due to Elevated Erythrocyte ADA
Parent terms: is a X-linked recessive disease; is a congenital nonspherocytic hemolytic anemia
Evidence codes: IEA electronic annotation

Associated genes (2):
- gata1.L (GATA binding protein 1 L homeolog): implicated via orthology, IEA based on GATA1 (Hsa)
- gata1.S (GATA binding protein 1 S homeolog): implicated via orthology, IEA based on GATA1 (Hsa)
